Loxodonta africana: curated Gene Ontology annotations (part 2 of 3)
Source: UniProt-GOA
Evidence codes: ISS sequence or structural similarity

negative regulation of tumor necrosis factor production (biological process, GO:0032720)
- GAS6: involved in, ISS

negative regulation of tumor necrosis factor-mediated signaling pathway (biological process, GO:0010804)
- GAS6: involved in, ISS

negative regulation of type II interferon production (biological process, GO:0032689)
- GAS6: involved in, ISS

neuron cellular homeostasis (biological process, GO:0070050)
- TYRO3: involved in, ISS

neuropeptide catabolic process (biological process, GO:0010813)
- CTSH: involved in, ISS

nucleosome assembly (biological process, GO:0006334)
- HMGB1: involved in, ISS
- HMGB2: involved in, ISS

obsolete vesicle docking (biological process, GO:0048278)
- CAV2: involved in, ISS PMID:12743374

ossification (biological process, GO:0001503)
- GPLD1: involved in, ISS

ovulation cycle (biological process, GO:0042698)
- TYRO3: involved in, ISS

peptide metabolic process (biological process, GO:0006518)
- MME: involved in, ISS

peripheral nervous system axon regeneration (biological process, GO:0014012)
- APOD: involved in, ISS

phagocytosis (biological process, GO:0006909)
- GAS6: involved in, ISS

phagocytosis, engulfment (biological process, GO:0006911)
- AIF1: involved in, ISS

phosphate-containing compound metabolic process (biological process, GO:0006796)
- TGFB1: involved in, ISS

phosphatidylinositol biosynthetic process (biological process, GO:0006661)
- PLCG2 (1-phosphatidylinositol 4,5-bisphosphate phosphodiesterase gamma): involved in, ISS

phospholipase C-activating G protein-coupled receptor signaling pathway (biological process, GO:0007200)
- VEGFA: involved in, ISS

photoreceptor cell outer segment organization (biological process, GO:0035845)
- AHI1: involved in, ISS

phototransduction, visible light (biological process, GO:0007603)
- RHO: involved in, ISS

platelet activation (biological process, GO:0030168)
- TYRO3: involved in, ISS

platelet aggregation (biological process, GO:0070527)
- TYRO3: involved in, ISS

podocyte differentiation (biological process, GO:0072112)
- PTPRO: involved in, ISS

positive chemotaxis (biological process, GO:0050918)
- MET (Hepatocyte growth factor receptor): involved in, ISS

positive regulation of B cell apoptotic process (biological process, GO:0002904)
- FNIP1: involved in, ISS

positive regulation of BMP signaling pathway (biological process, GO:0030513)
- SULF1: involved in, ISS

positive regulation of DNA-templated transcription (biological process, GO:0045893)
- CAPN3: involved in, ISS
- PPARGC1A: involved in, ISS
- STAT1: involved in, ISS
- TGFBR1: involved in, ISS
- TGFB3: involved in, ISS
- MLLT11: involved in, ISS

positive regulation of ERK1 and ERK2 cascade (biological process, GO:0070374)
- F2RL1: involved in, ISS
- CHI3L1: involved in, ISS

positive regulation of G1/S transition of mitotic cell cycle (biological process, GO:1900087)
- AIF1: involved in, ISS

positive regulation of MAPK cascade (biological process, GO:0043410)
- VEGFA: involved in, ISS

positive regulation of Rho protein signal transduction (biological process, GO:0035025)
- F2RL1: involved in, ISS

positive regulation of SMAD protein signal transduction (biological process, GO:0060391)
- TGFB1: involved in, ISS
- TGFB2: involved in, ISS

positive regulation of T cell migration (biological process, GO:2000406)
- AIF1: involved in, ISS

positive regulation of T cell proliferation (biological process, GO:0042102)
- AIF1: involved in, ISS

positive regulation of TOR signaling (biological process, GO:0032008)
- FLCN: involved in, ISS
- GAS6: involved in, ISS
- F3: involved in, ISS

positive regulation of TORC1 signaling (biological process, GO:1904263)
- FNIP2: involved in, ISS

positive regulation of Wnt signaling pathway (biological process, GO:0030177)
- SULF1: involved in, ISS

positive regulation of adenosine receptor signaling pathway (biological process, GO:0060168)
- ACP3: involved in, ISS

positive regulation of angiogenesis (biological process, GO:0045766)
- PTGIS: involved in, ISS
- CHI3L1: involved in, ISS
- VEGFA: involved in, ISS
- F3: involved in, ISS
- HYAL1: involved in, ISS

positive regulation of apoptotic process (biological process, GO:0043065)
- FLCN: involved in, ISS
- STAT1: acts upstream of or within positive effect, ISS
- GPLD1: involved in, ISS
- MLLT11: involved in, ISS

positive regulation of blood vessel endothelial cell migration (biological process, GO:0043536)
- TGFB1: involved in, ISS
- VEGFA: involved in, ISS

positive regulation of bone mineralization (biological process, GO:0030501)
- BMP2: involved in, ISS

positive regulation of bone mineralization involved in bone maturation (biological process, GO:1900159)
- BMP2: involved in, ISS

positive regulation of cardioblast differentiation (biological process, GO:0051891)
- TGFB2: involved in, ISS

positive regulation of cartilage development (biological process, GO:0061036)
- BMPR2: involved in, ISS
- BMPR1B: involved in, ISS

positive regulation of cell adhesion (biological process, GO:0045785)
- VEGFA: involved in, ISS
- HYAL1: involved in, ISS
- TFE3 (BHLH domain-containing protein): involved in, ISS

positive regulation of cell adhesion mediated by integrin (biological process, GO:0033630)
- TGFB2: involved in, ISS

positive regulation of cell growth (biological process, GO:0030307)
- HYAL1: involved in, ISS

positive regulation of cell migration (biological process, GO:0030335)
- TGFB1: involved in, ISS
- F2RL1: involved in, ISS
- CTSH: involved in, ISS

positive regulation of cell migration involved in sprouting angiogenesis (biological process, GO:0090050)
- VEGFA: involved in, ISS

positive regulation of cell population proliferation (biological process, GO:0008284)
- TGFB1: involved in, ISS
- TGFB2: involved in, ISS
- VEGFA: involved in, ISS
- STAT1: involved in, ISS
- TGFB3: involved in, ISS

positive regulation of cell proliferation by VEGF-activated platelet derived growth factor receptor signaling pathway (biological process, GO:0038091)
- VEGFA: involved in, ISS

positive regulation of cell-substrate adhesion (biological process, GO:0010811)
- PPM1F: involved in, ISS

positive regulation of chemokine production (biological process, GO:0032722)
- F2RL1: involved in, ISS

positive regulation of chemotaxis (biological process, GO:0050921)
- TGFB1: involved in, ISS
- F2RL1: involved in, ISS
- PPM1F: involved in, ISS

positive regulation of collagen biosynthetic process (biological process, GO:0032967)
- TGFB1: involved in, ISS
- TGFB3: involved in, ISS

positive regulation of cytokine-mediated signaling pathway (biological process, GO:0001961)
- GAS6: involved in, ISS

positive regulation of cytokinesis (biological process, GO:0032467)
- PKP4: involved in, ISS

positive regulation of cytosolic calcium ion concentration (biological process, GO:0007204)
- F2RL1: involved in, ISS

positive regulation of dopamine receptor signaling pathway (biological process, GO:0060161)
- CAV2: involved in, ISS PMID:15569306

positive regulation of endothelial cell apoptotic process (biological process, GO:2000353)
- F3: involved in, ISS

positive regulation of endothelial cell chemotaxis (biological process, GO:2001028)
- MET: involved in, ISS

positive regulation of endothelial cell migration (biological process, GO:0010595)
- VEGFA: involved in, ISS
- GPLD1: involved in, ISS

positive regulation of endothelial cell proliferation (biological process, GO:0001938)
- VEGFA: involved in, ISS
- F3: involved in, ISS
- TGFBR1: involved in, ISS

positive regulation of epidermal growth factor receptor signaling pathway (biological process, GO:0045742)
- TGFB1: acts upstream of, ISS

positive regulation of epithelial cell migration (biological process, GO:0010634)
- TGFB2: involved in, ISS
- CTSH: involved in, ISS
- PPM1F: involved in, ISS

positive regulation of epithelial to mesenchymal transition (biological process, GO:0010718)
- TGFB1: involved in, ISS
- TGFB2: involved in, ISS
- TGFB3: involved in, ISS

positive regulation of execution phase of apoptosis (biological process, GO:1900119)
- PTGIS: involved in, ISS

positive regulation of fibroblast migration (biological process, GO:0010763)
- TGFB1: involved in, ISS

positive regulation of fibroblast proliferation (biological process, GO:0048146)
- GAS6: involved in, ISS

positive regulation of focal adhesion assembly (biological process, GO:0051894)
- PPM1F: involved in, ISS

positive regulation of gastro-intestinal system smooth muscle contraction (biological process, GO:1904306)
- SPX (Spexin hormone): involved in, ISS (occurs in stomach) PMID:17284679

positive regulation of gene expression (biological process, GO:0010628)
- GAS6: involved in, ISS
- ACTC1: involved in, ISS (has input UniProtKB:E1C3A6)
- CTSH: involved in, ISS
- ACTA2: involved in, ISS (has input UniProtKB:E1C3A6)
- ACTG2: involved in, ISS (has input UniProtKB:E1C3A6)
- HMGB2: involved in, ISS
- PPM1F: involved in, ISS
- ACTA1: involved in, ISS (has input UniProtKB:E1C3A6)
- TGFBR1: involved in, ISS

positive regulation of glomerular filtration (biological process, GO:0003104)
- GAS6: involved in, ISS

positive regulation of glucose metabolic process (biological process, GO:0010907)
- GPLD1: involved in, ISS

positive regulation of growth (biological process, GO:0045927)
- PPM1F: involved in, ISS

positive regulation of heart contraction (biological process, GO:0045823)
- TGFB2: involved in, ISS

positive regulation of high-density lipoprotein particle clearance (biological process, GO:0010983)
- GPLD1: involved in, ISS

positive regulation of hyaluranon cable assembly (biological process, GO:1900106)
- HYAL1: involved in, ISS

positive regulation of inflammatory response (biological process, GO:0050729)
- HYAL2: involved in, ISS

positive regulation of insulin secretion involved in cellular response to glucose stimulus (biological process, GO:0035774)
- GPLD1: involved in, ISS

positive regulation of integrin biosynthetic process (biological process, GO:0045726)
- TGFB2: acts upstream of, ISS

positive regulation of interleukin-17 production (biological process, GO:0032740)
- TGFB1: involved in, ISS

positive regulation of interleukin-6 production (biological process, GO:0032755)
- HYAL2: involved in, ISS

positive regulation of interleukin-8 production (biological process, GO:0032757)
- CHI3L1: involved in, ISS
- HYAL2: involved in, ISS

positive regulation of intracellular transport (biological process, GO:0032388)
- MLC1: involved in, ISS

positive regulation of isotype switching to IgA isotypes (biological process, GO:0048298)
- TGFB1: involved in, ISS

positive regulation of mitochondrial depolarization (biological process, GO:0051901)
- MLLT11: involved in, ISS

positive regulation of monocyte chemotaxis (biological process, GO:0090026)
- AIF1: involved in, ISS

positive regulation of natural killer cell differentiation (biological process, GO:0032825)
- GAS6: involved in, ISS

positive regulation of neuron apoptotic process (biological process, GO:0043525)
- TGFB2: involved in, ISS

positive regulation of peroxisome proliferator activated receptor signaling pathway (biological process, GO:0035360)
- PTGIS: involved in, ISS

positive regulation of phagocytosis (biological process, GO:0050766)
- GAS6: involved in, ISS

positive regulation of phosphatidylinositol 3-kinase/protein kinase B signal transduction (biological process, GO:0051897)
- TYRO3: involved in, ISS
- TGFB2: involved in, ISS
- F2RL1: involved in, ISS
- CHI3L1: involved in, ISS
- GAS6: involved in, ISS

positive regulation of platelet-derived growth factor receptor signaling pathway (biological process, GO:0010641)
- F3: involved in, ISS

positive regulation of positive chemotaxis (biological process, GO:0050927)
- VEGFA: involved in, ISS

positive regulation of protein export from nucleus (biological process, GO:0046827)
- GAS6: involved in, ISS

positive regulation of protein import into nucleus (biological process, GO:0042307)
- TGFB1: involved in, ISS

positive regulation of protein kinase activity (biological process, GO:0045860)
- GAS6: involved in, ISS (has input UniProtKB:P30530)

positive regulation of protein metabolic process (biological process, GO:0051247)
- TGFB1: involved in, ISS

positive regulation of protein phosphorylation (biological process, GO:0001934)
- GAS6: involved in, ISS

positive regulation of protein secretion (biological process, GO:0050714)
- TGFB2: involved in, ISS

positive regulation of protein-containing complex assembly (biological process, GO:0031334)
- TGFB1: involved in, ISS

positive regulation of proteolysis (biological process, GO:0045862)
- CAPN3: involved in, ISS

positive regulation of pseudopodium assembly (biological process, GO:0031274)
- F2RL1: involved in, ISS

positive regulation of receptor internalization (biological process, GO:0002092)
- AHI1: involved in, ISS
- VEGFA: involved in, ISS

positive regulation of release of cytochrome c from mitochondria (biological process, GO:0090200)
- MLLT11: involved in, ISS

positive regulation of renin secretion into blood stream (biological process, GO:1900135)
- F2RL1: involved in, ISS

positive regulation of satellite cell activation involved in skeletal muscle regeneration (biological process, GO:0014718)
- CAPN3: involved in, ISS

positive regulation of smooth muscle cell chemotaxis (biological process, GO:0071673)
- AIF1: involved in, ISS

positive regulation of smooth muscle cell proliferation (biological process, GO:0048661)
- SULF1: involved in, ISS
- AIF1: involved in, ISS

positive regulation of stress fiber assembly (biological process, GO:0051496)
- ARHGEF15: involved in, ISS

positive regulation of stress-activated MAPK cascade (biological process, GO:0032874)
- TGFB2: involved in, ISS

positive regulation of superoxide anion generation (biological process, GO:0032930)
- TGFB1: involved in, ISS

positive regulation of timing of catagen (biological process, GO:0051795)
- TGFB2: involved in, ISS

positive regulation of transcription by RNA polymerase II (biological process, GO:0045944)
- MITF (BHLH domain-containing protein): involved in, ISS
- TGFB1: involved in, ISS
- AHI1: involved in, ISS
- PPARGC1A: involved in, ISS
- VEGFA: involved in, ISS
- TFE3: involved in, ISS
- BMP2: involved in, ISS

positive regulation of transforming growth factor beta receptor signaling pathway (biological process, GO:0030511)
- FLCN: involved in, ISS

positive regulation of triglyceride biosynthetic process (biological process, GO:0010867)
- GPLD1: involved in, ISS

positive regulation of type II interferon production (biological process, GO:0032729)
- F2RL1: involved in, ISS

positive regulation of urine volume (biological process, GO:0035810)
- HYAL2: involved in, ISS
- HAS2: involved in, ISS

potassium ion transmembrane transport (biological process, GO:0071805)
- KCNK2 (Potassium channel domain-containing protein): involved in, ISS

prolactin secretion (biological process, GO:0070459)
- VIP: involved in, ISS

prostaglandin biosynthetic process (biological process, GO:0001516)
- PTGIS: involved in, ISS

protein destabilization (biological process, GO:0031648)
- CTSH: involved in, ISS

protein folding (biological process, GO:0006457)
- PPIB (Peptidyl-prolyl cis-trans isomerase): involved in, ISS

protein localization to plasma membrane (biological process, GO:0072659)
- GAS6: involved in, ISS

protein phosphorylation (biological process, GO:0006468)
- GAS6: involved in, ISS

protein secretion (biological process, GO:0009306)
- GPLD1: involved in, ISS

protein sumoylation (biological process, GO:0016925)
- G3TP58 (Small ubiquitin-related modifier): involved in, ISS

protein-containing complex assembly (biological process, GO:0065003)
- CAPN3: involved in, ISS

proteoglycan biosynthetic process (biological process, GO:0030166)
- BMPR2: involved in, ISS
- BMPR1B: involved in, ISS

proteolysis (biological process, GO:0006508)
- CAPN3: involved in, ISS
- CTSH: involved in, ISS
- MME: involved in, ISS

proton motive force-driven ATP synthesis (biological process, GO:0015986)
- MT-ATP6 (ATP synthase F(0) complex subunit a): involved in, ISS

proton transmembrane transport (biological process, GO:1902600)
- MT-ATP6: involved in, ISS

receptor catabolic process (biological process, GO:0032801)
- TGFB1: involved in, ISS

receptor internalization (biological process, GO:0031623)
- CAV1: involved in, ISS

receptor-mediated virion attachment to host cell (biological process, GO:0046813)
- GAS6: involved in, ISS in interaction with taxon 10245

regulation of Rho protein signal transduction (biological process, GO:0035023)
- PKP4: involved in, ISS

regulation of TOR signaling (biological process, GO:0032006)
- FLCN: involved in, ISS

regulation of behavior (biological process, GO:0050795)
- AHI1: involved in, ISS

regulation of canonical NF-kappaB signal transduction (biological process, GO:0043122)
- CAPN3: involved in, ISS

regulation of cell population proliferation (biological process, GO:0042127)
- TGFB2: involved in, ISS

regulation of cell shape (biological process, GO:0008360)
- VEGFA: involved in, ISS

regulation of cellular response to insulin stimulus (biological process, GO:1900076)
- GPLD1: involved in, ISS

regulation of epithelial to mesenchymal transition (biological process, GO:0010717)
- TGFBR1: involved in, ISS

regulation of gene expression (biological process, GO:0010468)
- TGFBR1: involved in, ISS

regulation of glomerular filtration (biological process, GO:0003093)
- PTPRO: involved in, ISS

regulation of neurogenesis (biological process, GO:0050767)
- HMGB2: involved in, ISS

regulation of pro-B cell differentiation (biological process, GO:2000973)
- FLCN: involved in, ISS
- FNIP1: involved in, ISS

regulation of sensory perception of pain (biological process, GO:0051930)
- ACP3: involved in, ISS (part of detection of temperature stimulus involved in sensory perception of pain)

regulation of stem cell proliferation (biological process, GO:0072091)
- HMGB2: involved in, ISS

regulation of thalamus size (biological process, GO:0090067)
- SLC6A4 (Transporter): involved in, ISS

regulation of transforming growth factor beta2 production (biological process, GO:0032909)
- TGFB2: involved in, ISS

release of sequestered calcium ion into cytosol (biological process, GO:0051209)
- PLCG2: involved in, ISS

removal of superoxide radicals (biological process, GO:0019430)
- MB (Myoglobin): involved in, ISS

renal tubular secretion (biological process, GO:0097254)
- SLC22A6: involved in, ISS

renal water absorption (biological process, GO:0070295)
- HYAL2: involved in, ISS
- HAS2: involved in, ISS

replicative senescence (biological process, GO:0090399)
- MME: involved in, ISS

respiratory chain complex IV assembly (biological process, GO:0008535)
- MT-CO3 (Cytochrome c oxidase subunit 3): involved in, ISS

respiratory electron transport chain (biological process, GO:0022904)
- PPARGC1A: involved in, ISS

response to UV-A (biological process, GO:0070141)
- CCND1: involved in, ISS

response to antibiotic (biological process, GO:0046677)
- G3U5M3 (Histidine kinase/HSP90-like ATPase domain-containing protein): involved in, ISS
- G3UBT6 (Histidine kinase/HSP90-like ATPase domain-containing protein): involved in, ISS
- HYAL1: involved in, ISS

response to axon injury (biological process, GO:0048678)
- APOD: involved in, ISS

response to cholesterol (biological process, GO:0070723)
- TGFB1: involved in, ISS

response to cold (biological process, GO:0009409)
- G3U5M3: involved in, ISS
- G3UBT6: involved in, ISS
- HSPD1 (60 kDa heat shock protein, mitochondrial): involved in, ISS

response to endoplasmic reticulum stress (biological process, GO:0034976)
- CFTR: involved in, ISS

response to estradiol (biological process, GO:0032355)
- TGFB1: involved in, ISS

response to glucose (biological process, GO:0009749)
- GPLD1: involved in, ISS

response to growth hormone (biological process, GO:0060416)
- IGFBP5 (Insulin-like growth factor-binding protein 5): involved in, ISS

response to heat (biological process, GO:0009408)
- G3U5M3: involved in, ISS
- G3UBT6: involved in, ISS

response to hypoxia (biological process, GO:0001666)
- VEGFA: involved in, ISS
- TGFB3: involved in, ISS

response to insulin (biological process, GO:0032868)
- IGFBP2 (Insulin-like growth factor-binding protein 2): involved in, ISS

response to interleukin-1 (biological process, GO:0070555)
- CHI3L1: involved in, ISS

response to interleukin-6 (biological process, GO:0070741)
- CHI3L1: involved in, ISS

response to light stimulus (biological process, GO:0009416)
- GNAT1 (G protein subunit alpha transducin 1): involved in, ISS (part of pinealocyte; part of pineal body)

response to lipopolysaccharide (biological process, GO:0032496)
- HMGB2: involved in, ISS

response to mechanical stimulus (biological process, GO:0009612)
- CHI3L1: involved in, ISS

response to muscle activity (biological process, GO:0014850)
- CAPN3: involved in, ISS
- PPARGC1A: involved in, ISS

response to progesterone (biological process, GO:0032570)
- TGFB1: involved in, ISS
- TGFB2: involved in, ISS
- TGFB3: involved in, ISS

response to reactive oxygen species (biological process, GO:0000302)
- HYAL2: involved in, ISS
- APOD: involved in, ISS
- HYAL1: involved in, ISS

response to retinoic acid (biological process, GO:0032526)
- CTSH: involved in, ISS

response to tumor necrosis factor (biological process, GO:0034612)
- CHI3L1: involved in, ISS

response to virus (biological process, GO:0009615)
- HYAL2: involved in, ISS in interaction with taxon 11746
- HYAL1: involved in, ISS in interaction with taxon 11746

response to wounding (biological process, GO:0009611)
- TGFB1: involved in, ISS
- TGFB2: involved in, ISS

response to zinc ion (biological process, GO:0010043)
- CRIP1: involved in, ISS

ruffle assembly (biological process, GO:0097178)
- AIF1: involved in, ISS

salivary gland morphogenesis (biological process, GO:0007435)
- TGFB1: involved in, ISS
- TGFB2: involved in, ISS
- TGFB3: involved in, ISS

sarcomere organization (biological process, GO:0045214)
- CAPN3: involved in, ISS
- ACTN1 (F-actin cross-linking protein): involved in, ISS (occurs in skeletal muscle myoblast)

secretion by cell (biological process, GO:0032940)
- TYRO3: involved in, ISS

self proteolysis (biological process, GO:0097264)
- CAPN3: involved in, ISS

semaphorin-plexin signaling pathway (biological process, GO:0071526)
- MET: involved in, ISS

sensory perception of pain (biological process, GO:0019233)
- MME: involved in, ISS

signal transduction (biological process, GO:0007165)
- TGFB2: involved in, ISS
- GAS6: involved in, ISS

signaling (biological process, GO:0023052)
- TGFB2: involved in, ISS

skeletal muscle fiber development (biological process, GO:0048741)
- CAV2: involved in, ISS
- ACTN1: involved in, ISS (occurs in skeletal muscle myoblast)

skeletal muscle satellite cell migration (biological process, GO:1902766)
- RHOA (Ras homolog family member A): involved in, ISS
- RHOC (Ras homolog family member C): involved in, ISS

slit diaphragm assembly (biological process, GO:0036060)
- PTPRO: involved in, ISS

sperm capacitation (biological process, GO:0048240)
- CFTR: involved in, ISS

spermatogenesis (biological process, GO:0007283)
- TYRO3: involved in, ISS
- ASZ1: involved in, ISS

substrate adhesion-dependent cell spreading (biological process, GO:0034446)
- TYRO3: involved in, ISS

surfactant homeostasis (biological process, GO:0043129)
- CTSH: involved in, ISS

symbiont entry into host cell (biological process, GO:0046718)
- HYAL2: involved in, ISS
- GAS6: involved in, ISS

thiamine metabolic process (biological process, GO:0006772)
- ACP3: involved in, ISS

tissue regeneration (biological process, GO:0042246)
- APOD: involved in, ISS

transducin-mediated opsin signaling pathway (biological process, GO:0141190)
- RHO: involved in, ISS

transepithelial transport (biological process, GO:0070633)
- GPLD1: involved in, ISS

transepithelial water transport (biological process, GO:0035377)
- CFTR: involved in, ISS

transforming growth factor beta receptor signaling pathway (biological process, GO:0007179)
- TGFB1: involved in, ISS
- TGFB2: involved in, ISS
- TGFBR1: involved in, ISS
- TGFB3: involved in, ISS

transmembrane transport (biological process, GO:0055085)
- SLC22A6: involved in, ISS

transposable element silencing (biological process, GO:0010526)
- ASZ1: involved in, ISS

tumor necrosis factor-mediated signaling pathway (biological process, GO:0033209)
- STAT1: involved in, ISS

type II interferon-mediated signaling pathway (biological process, GO:0060333)
- STAT1: involved in, ISS

vascular endothelial growth factor receptor signaling pathway (biological process, GO:0048010)
- SULF1: involved in, ISS
- VEGFA: involved in, ISS

vasodilation (biological process, GO:0042311)
- F2RL1: involved in, ISS

vesicle fusion (biological process, GO:0006906)
- CAV2: involved in, ISS PMID:12743374

vesicle-mediated transport (biological process, GO:0016192)
- MLC1: involved in, ISS
- AHI1: involved in, ISS

viral genome replication (biological process, GO:0019079)
- GAS6: involved in, ISS

wound healing, spreading of cells (biological process, GO:0044319)
- RHOA: involved in, ISS
- RHOC: involved in, ISS

zymogen activation (biological process, GO:0031638)
- CTSH: involved in, ISS

FAR/SIP/STRIPAK complex (cellular component, GO:0090443)
- CTTNBP2 (Cortactin-binding protein 2): part of, ISS

T-tubule (cellular component, GO:0030315)
- CAPN3: located in, ISS

Z disc (cellular component, GO:0030018)
- CAPN3: located in, ISS

actin filament (cellular component, GO:0005884)
- AIF1: colocalizes with, ISS
